# Esophageal diverticulum

Organism: Homo sapiens
Source: Human Phenotype Ontology gene annotations

The presence of a diverticulum of the esophagus.

Genes with this phenotype in their diseases (2):
- INTU (inturned planar cell polarity protein): short-rib thoracic dysplasia 20 with polydactyly (OMIM:617925)
- STAT3 (signal transducer and activator of transcription 3): hyper-IgE recurrent infection syndrome 1, autosomal dominant (OMIM:147060, 2/23)

Identifier: HP:0100628
Synonyms: Esophageal pouch
Parent terms: is a Abnormal esophagus morphology
